# hyperalphalipoproteinemia 1

Organism: Xenopus tropicalis
Source: Alliance of Genome Resources disease annotations
Evidence codes: IEA electronic annotation

A cholesterol-ester transfer protein deficiency characterized by elevated levels of alpha-lipoprotein in the blood that has material basis in heterozygous mutation in the CETP gene on chromosome 16q13.

Associated genes (1):
- cetp (cholesteryl ester transfer protein): implicated via orthology, IEA based on CETP (Hsa)

Identifier: DOID:0111369
Synonyms: CETP deficiency; CETP-RELATED CONDITION; HALP1
Parent terms: is a autosomal dominant disease; is a cholesterol-ester transfer protein deficiency
